Organism: Homo sapiens
Source: Enrichr library CellMarker Augmented 2021
Set type: marker genes of a cell type
Resource: http://biocc.hrbmu.edu.cn/CellMarker/

Genes (50):
A4GALT, ABCB1, ABCG2, ALDH1A1, BMI1, CASP3, CD244, CD33, CD34, CD38, CD44, CD48, CD93, CDCP1, CXCR4, ENG, EPOR, ESAM, FLT3, GATA2, GFI1, IL7R, ITGA2B, ITGA6, KDR,
KIT, KITLG, MCL1, MECOM, MPL, MYB, MYC, NGFR, PDGFRB, PECAM1, PODXL, PROCR, PROM1, PROM2, PTEN, PTPRC, SLAMF1, SPI1, SPIB, STAT5A, STAT5B, TEK, THY1, VCAM1, ZBTB16

Set: Hematopoietic Stem cell:Bone Marrow
